GO term: cellular response to salt stress
Species: Candida tropicalis MYA-3404
Database: Gene Ontology annotations
Description: Any process that results in a change in state or activity of a cell (in terms of movement, secretion, enzyme production, gene expression, etc.) as a result of a stimulus indicating an increase or decrease in the concentration of salt (particularly but not exclusively sodium and chloride ions) in the environment.
Identifier: GO:0071472
Synonyms: cellular response to ionic osmotic stress; cellular salinity response
Parent terms: is a response to salt stress; is a cellular response to osmotic stress
Child terms with annotated genes: cellular response to cation stress (1)
Aspect: biological process
Evidence codes: IEA electronic annotation

Genes annotated directly (1):
- OLE1 (stearoyl-CoA 9-desaturase): acts upstream of or within, IEA

Further genes annotated to more specific terms (1):
- CMP1 (calcineurin catalytic subunit A)
